microRNA set: RBM18
Species: Homo sapiens
Database: miEAA, miRTarBase mature

microRNAs (11):
- hsa-miR-219a-1-3p
- hsa-miR-6831-5p
- hsa-miR-145-5p
- hsa-miR-490-5p
- hsa-miR-1303
- hsa-miR-218-5p
- hsa-miR-3180-5p
- hsa-miR-3927-3p
- hsa-miR-6505-5p
- hsa-miR-5195-3p
- hsa-miR-4451
